Disease: craniofacial dysmorphism, skeletal anomalies, and mental retardation syndrome
Species: Rattus norvegicus
Database: Alliance of Genome Resources disease annotations
Description: A syndrome that is characterized by abnormal development of the brain and structures in the face and torso including facial dysmorphism, intellectual deficit costovertebral abnormalities, and delayed development of speech and movement (motor) skills.
Identifier: DOID:0081072
Synonyms: cerebro-facio-thoracic dysplasia; cerebrofaciothoracic dysplasia; CFSMR; craniofacial dysmorphism, skeletal anomalies, and impaired intellectual development syndrome; Pascual-Castroviejo syndrome; TMCO1 defect syndrome
Parent terms: is a intellectual disability; is a syndrome; is a Multiple Abnormalities
Child terms with annotated genes: craniofacial dysmorphism, skeletal anomalies, and impaired intellectual development syndrome 1 (1); craniofacial dysmorphism, skeletal anomalies, and impaired intellectual development syndrome 2 (1)
Evidence codes: IEA electronic annotation

Associated genes (1):
- Tmco1 (transmembrane and coiled-coil domains 1): implicated via orthology, IEA based on Tmco1 (Mmu)

Further genes annotated to more specific terms (1):
Rab5if
